UC-2 iModulon
Escherichia coli K-12 MG1655, iModulonDB, dataset modulome

Function: Unknown
Category: Unknown
Method: independent component analysis of an RNA expression compendium
Expression variance explained: 1.05%

Member genes:
- sfsA (b0146): putative DNA-binding transcriptional regulator of maltose metabolism [Transcription]
- dxr (b0173): 1-deoxy-D-xylulose 5-phosphate reductoisomerase [Lipid transport and metabolism]
- glsA (b0485): glutaminase 1 [Amino acid transport and metabolism]
- ylbH (b0499): putative RHS domain-containing protein YlbH [Cell wall/membrane/envelope biogenesis]
- potH (b0856): putrescine ABC transporter membrane subunit PotH [Inorganic ion transport and metabolism]
- hcr (b0872): NADH oxidoreductase [Energy production and conversion]
- mukF (b0922): chromosome partitioning protein MukF [Cell cycle control, cell division, chromosome partitioning]
- pepN (b0932): aminopeptidase N [Amino acid transport and metabolism]
- ymcE (b0991): protein YmcE [Function unknown]
- yceM (b1068): putative oxidoreductase YceM [Function unknown]
- potB (b1125): spermidine preferential ABC transporter membrane subunit PotB [Inorganic ion transport and metabolism]
- ompW (b1256): outer membrane protein W [Cell wall/membrane/envelope biogenesis]
- abgA (b1338): p-aminobenzoyl-glutamate hydrolase subunit A [Amino acid transport and metabolism]
- ldhA (b1380): D-lactate dehydrogenase [Energy production and conversion]
- patD (b1444): gamma-aminobutyraldehyde dehydrogenase [Energy production and conversion]
- ydgH (b1604): DUF1471 domain-containing protein YdgH [Function unknown]
- yodC (b1957): protein YodC [Function unknown]
- yedI (b1958): conserved inner membrane protein YedI [Function unknown]
- yedA (b1959): putative transporter YedA [Amino acid transport and metabolism]
- cobT (b1991): nicotinate-nucleotide--dimethylbenzimidazole phosphoribosyltransferase [Nucleotide transport and metabolism]
- cobS (b1992): cobalamin 5'-phosphate synthase [Coenzyme transport and metabolism]
- cobU (b1993): cobinamide-P guanylyltransferase/cobinamide kinase [Coenzyme transport and metabolism]
- mrp (b2113): P-loop NTPase family protein [Cell cycle control, cell division, chromosome partitioning]
- yfaZ (b2250): putative porin YfaZ [Function unknown]
- nuoK (b2279): NADH:quinone oxidoreductase subunit K [Energy production and conversion]
- nuoJ (b2280): NADH:quinone oxidoreductase subunit J [Energy production and conversion]
- nuoI (b2281): NADH:quinone oxidoreductase subunit I [Energy production and conversion]
- dedA (b2317): DedA family protein DedA [Function unknown]
- truA (b2318): tRNA pseudouridine(38-40) synthase [Translation, ribosomal structure and biogenesis]
- alaC (b2379): glutamate--pyruvate aminotransferase AlaC [Amino acid transport and metabolism]
- glk (b2388): glucokinase [Nucleotide transport and metabolism]
- maeB (b2463): malate dehydrogenase [Energy production and conversion]
- guaB (b2508): inosine 5'-monophosphate dehydrogenase [Nucleotide transport and metabolism]
- ascG (b2714): DNA-binding transcriptional repressor AscG [Transcription]
- rpoS (b2741): RNA polymerase, sigma S (sigma 38) factor [Transcription]
- nlpD (b2742): murein hydrolase activator NlpD [Cell cycle control, cell division, chromosome partitioning]
- cysC (b2750): adenylyl-sulfate kinase [Nucleotide transport and metabolism]
- queE (b2777): putative 7-carboxy-7-deazaguanine synthase QueE [Nucleotide transport and metabolism]
- rlmD (b2785): 23S rRNA m(5)U1939 methyltransferase [Translation, ribosomal structure and biogenesis]
- lysA (b2838): diaminopimelate decarboxylase [Amino acid transport and metabolism]
- yggR (b2950): Type II/IV secretion system family protein [Cell motility]
- yggN (b2958): putative EcfF [Function unknown]
- rfaE (b3052): fused heptose 7-phosphate kinase/heptose 1-phosphate adenyltransferase [Nucleotide transport and metabolism]
- glnE (b3053): fused glutamine synthetase deadenylase/glutamine synthetase adenylyltransferase [Coenzyme transport and metabolism]
- ygiF (b3054): inorganic triphosphatase [Function unknown]
- yraR (b3152): putative nucleoside-diphosphate-sugar epimerase [Carbohydrate transport and metabolism]
- yhbO (b3153): protein/nucleic acid deglycase 2 [Function unknown]
- yrdB (b3280): conserved protein YrdB [Function unknown]
- aroE (b3281): shikimate dehydrogenase [Amino acid transport and metabolism]
- asd (b3433): aspartate-semialdehyde dehydrogenase [Amino acid transport and metabolism]
- livJ (b3460): branched chain amino acid/phenylalanine ABC transporter periplasmic binding protein [Amino acid transport and metabolism]
- ftsE (b3463): cell division protein FtsE [Cell cycle control, cell division, chromosome partitioning]
- ftsY (b3464): signal recognition particle receptor [Cell cycle control, cell division, chromosome partitioning]
- yhjR (b3535): PF10945 family protein YhjR [Function unknown]
- xylB (b3564): xylulokinase [Nucleotide transport and metabolism]
- rbsD (b3748): D-ribose pyranase [Carbohydrate transport and metabolism]
- ilvY (b3773): DNA-binding transcriptional dual regulator IlvY [Transcription]
- dapF (b3809): diaminopimelate epimerase [Amino acid transport and metabolism]
- zraR (b4004): DNA-binding transcriptional activator ZraR [Transcription]
- yjaA (b4011): stress response protein [Function unknown]
- ghxP (b4064): guanine/hypoxanthine transporter GhxP [Function unknown]
- yjdI (b4126): PF06902 family protein YjdI [Function unknown]
- lptF (b4261): lipopolysaccharide transport system protein LptF [Function unknown]
- yjjU (b4377): putative patatin-like phospholipase YjjU [Function unknown]
- yjjV (b4378): putative DNase YjjV [Replication, recombination and repair]
- lplA (b4386): lipoate--protein ligase A [Translation, ribosomal structure and biogenesis]
- ytjB (b4387): protein Smp [Translation, ribosomal structure and biogenesis]
- yghX (b4658): putative hydrolase fragment [Secondary metabolites biosynthesis, transport, and catabolism]
- yneO (b4696): AIDA-I family autotransporter YneO [Intracellular trafficking, secretion, and vesicular transport]
